Organism: Homo sapiens
Source: Enrichr library DisGeNET
Set type: genes associated with a disease
Resource: https://www.disgenet.org

Genes (12):
PDYN CES1 BMPER TTC9 C9 DRD1 DLG4 CD163 PENK PPP1R1B NAV3 CD68

Gene list: Opioid abuse
